Disease: linear skin defects with multiple congenital anomalies 3
Species: Drosophila melanogaster
Database: Alliance of Genome Resources disease annotations
Description: A linear skin defects with multiple congenital anomalies characterized by linear skin defects, cardiomyopathy, and various other congenital anomalies that has material basis in heterozygous mutation in the NDUFB11 gene on chromosome Xp11.3.
Identifier: DOID:0111876
Synonyms: linear skin defects with cardiomyopathy and other congenital anomalies; LSDMCA3
Parent terms: is a cardiomyopathy; is a X-linked dominant disease; is a MLS syndrome
Evidence codes: IEA electronic annotation

Associated genes (1):
- NP15.6 (NP15.6): implicated via orthology, IEA based on NDUFB11 (Hsa)
